PMC1553448__F7
Homo sapiens, Harmonizome dataset PFOCR Pathway Figure Associations 2023

Transcript expression of BMP signaling pathway members (Pathway Figure Optical Character Recognition, )

Study: PMC1553448
Link: https://pfocr.wikipathways.org/figures/PMC1553448__F7.html
Set type: pathway

Genes (11):
DCN SMAD4 TGFB2 ID4 TGFBR1 BMPR2 ID2 BMPR1A TGFBR2 ID1 ID3
